# BL6694 (UTY)

Organism: Homo sapiens
Source: Harmonizome dataset NURSA Protein Complexes
Set type: protein complex
Association: protein-protein complex associations by identification of protein in complex recovered using IP-MS
Measurement: protein complex by immuno-precipitation followed by mass spectrometry

Genes (122):
- PARP4 (poly(ADP-ribose) polymerase family member 4)
- ACTG1 (actin gamma 1)
- SLC25A20 (solute carrier family 25 member 20)
- TPI1 (triosephosphate isomerase 1)
- WASL (WASP like actin nucleation promoting factor)
- CDC16 (cell division cycle 16)
- HSPA6 (heat shock protein family A (Hsp70) member 6)
- THEMIS (thymocyte selection associated)
- CAPZB (capping actin protein of muscle Z-line subunit beta)
- DIAPH3 (diaphanous related formin 3)
- DNM1L (dynamin 1L)
- EEF1G (eukaryotic translation elongation factor 1 gamma)
- HSPA2 (heat shock protein family A (Hsp70) member 2)
- GPBP1 (GC-rich promoter binding protein 1)
- RFC2 (replication factor C subunit 2)
- TUBB2A (tubulin beta 2A class IIa)
- HSPA1L (heat shock protein family A (Hsp70) member 1 like)
- TRIP10 (thyroid hormone receptor interactor 10)
- EIF4G3 (eukaryotic translation initiation factor 4 gamma 3)
- CCT8 (chaperonin containing TCP1 subunit 8)
- BACC1 (BPTF associated chromatin complex component 1)
- TUBB6 (tubulin beta 6 class V)
- EEF1A2 (eukaryotic translation elongation factor 1 alpha 2)
- PCBP1 (poly(rC) binding protein 1)
- ACTG2 (actin gamma 2, smooth muscle)
- KLHL9 (kelch like family member 9)
- PSMC2 (proteasome 26S subunit, ATPase 2)
- RUVBL2 (RuvB like AAA ATPase 2)
- NUMA1 (nuclear mitotic apparatus protein 1)
- CNOT12 (CCR4-NOT transcription complex subunit 12)
- ARFGAP2 (ARF GTPase activating protein 2)
- PNMA5 (PNMA family member 5)
- TUBA1C (tubulin alpha 1c)
- DHX16 (DEAH-box helicase 16)
- CNOT7 (CCR4-NOT transcription complex subunit 7)
- PLIN3 (perilipin 3)
- WNK1 (WNK lysine deficient protein kinase 1)
- ID1 (inhibitor of DNA binding 1)
- TUBA3E (tubulin alpha 3e)
- PHF12 (PHD finger protein 12)
- TBC1D4 (TBC1 domain family member 4)
- PEAK1 (pseudopodium enriched atypical kinase 1)
- NFKB2 (nuclear factor kappa B subunit 2)
- PDCD6IP (programmed cell death 6 interacting protein)
- DCD (dermcidin)
- TK1 (thymidine kinase 1)
- KLHL7 (kelch like family member 7)
- CCT4 (chaperonin containing TCP1 subunit 4)
- STRN3 (striatin 3)
- CNOT1 (CCR4-NOT transcription complex subunit 1)
- SEPTIN9 (septin 9)
- STRN (striatin)
- CNOT10 (CCR4-NOT transcription complex subunit 10)
- GORASP2 (golgi reassembly stacking protein 2)
- CCT3 (chaperonin containing TCP1 subunit 3)
- TUBB4B (tubulin beta 4B class IVb)
- INF2 (inverted formin 2)
- FLACC1 (flagellum associated containing coiled-coil domains 1)
- DDX3Y (DEAD-box helicase 3 Y-linked)
- ARMC7 (armadillo repeat containing 7)
- CNOT11 (CCR4-NOT transcription complex subunit 11)
- SPR (sepiapterin reductase)
- CNOT2 (CCR4-NOT transcription complex subunit 2)
- HSPA4L (heat shock protein family A (Hsp70) member 4 like)
- KCNAB2 (potassium voltage-gated channel subfamily A regulatory beta subunit 2)
- PLOD1 (procollagen-lysine,2-oxoglutarate 5-dioxygenase 1)
- SETBP1 (SET binding protein 1)
- MAP2K2 (mitogen-activated protein kinase kinase 2)
- HNRNPU (heterogeneous nuclear ribonucleoprotein U)
- HSP90AA1 (heat shock protein 90 alpha family class A member 1)
- DDIT4 (DNA damage inducible transcript 4)
- USP15 (ubiquitin specific peptidase 15)
- USP11 (ubiquitin specific peptidase 11)
- ZBTB21 (zinc finger and BTB domain containing 21)
- VIM (vimentin)
- TP53BP1 (tumor protein p53 binding protein 1)
- UBAP2L (ubiquitin associated protein 2 like)
- TRIM28 (tripartite motif containing 28)
- KIF20B (kinesin family member 20B)
- GTF2I (general transcription factor IIi)
- SPTBN2 (spectrin beta, non-erythrocytic 2)
- KPNA1 (karyopherin subunit alpha 1)
- ARHGEF2 (Rho/Rac guanine nucleotide exchange factor 2)
- EEF1A1 (eukaryotic translation elongation factor 1 alpha 1)
- IMPDH2 (inosine monophosphate dehydrogenase 2)
- OTOF (otoferlin)
- MGA (MAX dimerization protein MGA)
- NDRG1 (N-myc downstream regulated 1)
- PCBP2 (poly(rC) binding protein 2)
- PRDX6 (peroxiredoxin 6)
- TRIP13 (thyroid hormone receptor interactor 13)
- NF1 (neurofibromin 1)
- STRN4 (striatin 4)
- TUBB (tubulin beta class I)
- RFC4 (replication factor C subunit 4)
- FRMD4B (FERM domain containing 4B)
- PUM1 (pumilio RNA binding family member 1)
- HSPA8 (heat shock protein family A (Hsp70) member 8)
- TUBA4A (tubulin alpha 4a)
- CAMSAP2 (calmodulin regulated spectrin associated protein family member 2)
- CNOT9 (CCR4-NOT transcription complex subunit 9)
- CAVIN1 (caveolae associated protein 1)
- CLASP2 (cytoplasmic linker associated protein 2)
- TUBB3 (tubulin beta 3 class III)
- DBNL (drebrin like)
- FHOD1 (formin homology 2 domain containing 1)
- YBX1 (Y-box binding protein 1)
- ZBTB33 (zinc finger and BTB domain containing 33)
- STK40 (serine/threonine kinase 40)
- FILIP1 (filamin A interacting protein 1)
- EPRS1 (glutamyl-prolyl-tRNA synthetase 1)
- KIF11 (kinesin family member 11)
- HSPB1 (heat shock protein family B (small) member 1)
- CNOT6L (CCR4-NOT transcription complex subunit 6 like)
- CPD (carboxypeptidase D)
- CNOT3 (CCR4-NOT transcription complex subunit 3)
- ABI1 (abl interactor 1)
- HSP90AB1 (heat shock protein 90 alpha family class B member 1)
- EIF4A3 (eukaryotic translation initiation factor 4A3)
- HSPA5 (heat shock protein family A (Hsp70) member 5)
- HSPA1B (heat shock protein family A (Hsp70) member 1B)
- PDCD10 (programmed cell death 10)
